# PMC3118279__F2

Organism: Homo sapiens
Source: Harmonizome dataset PFOCR Pathway Figure Associations 2024
Set type: pathway
Association: protein-pathway associations extracted from figures in published literature
Measurement: association by literature curation

Ingenuity Pathway Analysis of epidermal genetic information retrieval-harvested melanoma specimens identifies overexpressed genes involved in melanocyte development and pigmentation (Pathway Figure Optical Character Recognition, )

Genes (8):
- SRC (SRC proto-oncogene, non-receptor tyrosine kinase)
- CRK (CRK proto-oncogene, adaptor protein)
- MITF (melanocyte inducing transcription factor)
- GRB2 (growth factor receptor bound protein 2)
- SOX10 (SRY-box transcription factor 10)
- BCL2 (BCL2 apoptosis regulator)
- PAX3 (paired box 3)
- KIT (KIT proto-oncogene, receptor tyrosine kinase)

Study: PMC3118279
Link: https://pfocr.wikipathways.org/figures/PMC3118279__F2.html
